Transcription factor: MBD4 (methyl-CpG binding domain 4, DNA glycosylase)
Species: Homo sapiens
Database: ChEA3 tissue library, upper GI
Content: genes co-expressed with the factor in samples of this tissue

Co-expressed genes (300):
RP11-69M1.4, TTR, CTD-2666L21.3, BP-2168N6.3, CLUHP4, SLC38A8, HINT1P1, RP11-366M4.15, HELT, RP11-603J24.7, TSEN15P1, RP11-211A18.1, CTA-242H14.1, SIGLEC15, TMIGD1, RPL21P66, ACSL1, UCN3, RPL23AP89, RP11-170N16.1, ARHGEF39, JTBP1, C12orf42, TIMM8AP1, RPL7AP73,
RPS20P5, INSM1, HMGN2P17, AC019129.1, DEPP1, RPL12P25, GAPDHP66, CCL19, GPR18, NKX2-2, AC006548.19, SDHAF2, PDE8B, HEPACAM2, RFX6, C12orf75, RP11-438J1.1, GPR160, SLC35F3, C1orf105, IGFBPL1, RP11-1070A24.1, CTD-2267D19.4, NPM1P37, BTG2,
RPL34P33, NEUROD1, HNRNPA1P76, NAPEPLD, BTBD17, POU3F2, OR7E148P, NPW, ABCC11, PRKCG, RP3-520B18.1, SPRY2, SDHAF4, ISL1, CNOT3, CTB-50E14.5, FBXL4, PNPT1P1, ELF5, PTMAP6, NUFIP1, ASAH1, RP11-546B8.3, AC105402.3, TPT1P11,
RP11-19N8.2, AMY1C, OR7E126P, SEC11C, GHRL, RP11-641C17.4, RP4-635E18.9, PCSK2, ARX, HNRNPDL, STX8, RPL36A, SLF1, RP4-620F22.3, EGF, RPS6P21, SCT, DGCR5, RP11-481K16.2, NODAL, LVRN, RPS19, PPP1R1A, RP11-92K2.2, FDX2,
RP11-311P8.2, NPAS4, C4orf51, ZNF844, OR52A1, ALDH5A1, PPP4R4, MRPL17, SERTAD4BP, LINGO2, HSD17B7P2, EXD1, AC004953.1, DACH2, MORF4L1P1, RPS26P15, PECAM1, RHOJ, RPL34P34, PCMTD1P7, RP11-512G4.1, CHCHD5, DDX43P2, CPE, UQCRFS1P2,
RP11-100N21.1, RPSAP66, SLC16A2, CCDC24, RP11-131J4.12, USP26, PSG11, RP11-424C20.2, CNNM1, MAGT1, SUSD5, PHYHD1, RAD51AP1P1, BHMT, RP4-800G7.2, RP11-296E7.1, RPL15P20, PTCHD3P2, AC002310.17, MRPL33, DPEP1, AC017081.2, RP11-307O1.1, RPL37A, RP11-608O8.2,
PRMT9, NPHP4, BCLAF1P1, MAGEH1, AP000436.4, RP11-730B22.1, FOXA2, RP11-597G23.1, RP11-548K12.6, RP11-423E7.1, EGR4, ATP5PF, SELENOH, RPS27, RP11-963H4.2, DNAJC18, COX5B, PRSS45P, TSHR, SNRPD2, FOXB1, RP11-299L17.1, IP6K2, RPL30, EGFEM1P,
RNF8, HNRNPCP8, LSM2, RP11-3D23.1, OR4F13P, BRIX1, ELMOD2, RPL27, NASP, CXXC5, CFC1, RPS25, ZNF90P1, KRT18P61, GAGE1, CACNG3, NELFE, CYGB, ZNG1A, GRIN3B, SPRTN, RPL9P8, SLITRK6, DHRS1, GOLGA6L4,
RNF170, DCTN3, TIMM8A, ITPRIPL1, RFC4, SNX22, SP9, EFCAB7, SERF1B, ADAD1, ADAMTS14, RPLP2, ZNF419, BEX3, RTN3P1, BRIP1, RPS4XP13, CRISPLD1, RNF103-CHMP3, MSI2, RPS28, RPS24, RPS15A, H2BC20P, JMJD6,
RP11-462L8.2, CLCNKB, RPS21, RP11-253E3.1, RP11-1016B18.1, ZNF114, SSTR3, CCNH, U2AF1, RPS17P5, RPL39P34, RP11-498M14.1, RPL41, FAM180B, SLC1A2, SEM1, TSPYL2, RPL34, AC009060.1, TYW3, OR14C36, ZNF138, EML5, RP11-111F16.2, DUTP3,
ASGR1, KRT8P30, GRIPAP1, SURF6, NDUFB4, GS1-111G14.1, C16orf86, RP11-368J21.3, RHOT1P3, RBIS, NFE2L3P1, RP11-114H7.1, RP11-492D6.3, CLCNKA, ZNF628, H4C11, ANKRD62, ZNF391, SIRPD, C19orf73, VWA5B2, PRDX2P1, ADAT2, RAC1P2, ZNF277,
C1orf174, SAP25, FKBP7, LRRC7, RP1-290I10.2, RPS4XP21, LY6G6D, ECI2, STX19, AC006994.3, JAGN1, E2F6, AC118758.1, CTD-3105H18.4, FAM221A, CTD-2311A18.1, DNAJA4, IFI27L2, MKKS, SYCP3, RP11-809N8.5, C8orf89, RPS15, PLSCR5, RPL38
